Acute panmyelosis with myelofibrosis
Homo sapiens, DisGeNET, all sources

UMLS: C0334674
Class: Neoplastic Process

Score below 0.1, mostly text-mined (8):
CALR, CCR7, EPHB2, MECOM, JAK2, MPL, PRB1, MAPK1
